Pathway: BIOCARTA_IL7_PATHWAY
Species: Homo sapiens
Database: MSigDB C2, Enrichment Map gene sets

Genes (14):
- LCK (LCK proto-oncogene, Src family tyrosine kinase)
- BCL2 (BCL2 apoptosis regulator)
- JAK3 (Janus kinase 3)
- PIK3R1 (phosphoinositide-3-kinase regulatory subunit 1)
- IL7R (interleukin 7 receptor)
- FYN (FYN proto-oncogene, Src family tyrosine kinase)
- NMI (N-myc and STAT interactor)
- EP300 (EP300 lysine acetyltransferase)
- PTK2B (protein tyrosine kinase 2 beta)
- STAT5B (signal transducer and activator of transcription 5B)
- PIK3CA (phosphatidylinositol-4,5-bisphosphate 3-kinase catalytic subunit alpha)
- JAK1 (Janus kinase 1)
- CREBBP (CREB binding lysine acetyltransferase)
- IL7 (interleukin 7)
